Organism: Caenorhabditis elegans
Source: WormEnrichr library Coexpression Predicted GO Biological Process 2018
Set type: genes predicted for the term from their co-expression with genes already linked to it

Genes (152):
sup-17 apc-1 samp-1 ubr-5 npp-8 scc-1 him-17 pash-1 rod-1 rga-3 sin-3 ints-1 ani-1 ufd-3 drsh-1 nasp-2 aptf-3 ulp-2 mes-1 tba-1 nmy-2 mex-1 lag-1 wapl-1 msh-6
tim-1 tbp-1 kin-4 patr-1 tbc-2 gon-4 ddx-17 fzy-1 spt-16 F52B5.2 efl-1 pig-1 rad-51 act-2 hcf-1 dscc-1 glp-1 hcp-1 ari-1.4 sun-1 cdk-1 uba-1 rae-1 mex-5 zwl-1
meg-1 icp-1 dpy-28 pgap-1 hat-1 ced-3 sftb-1 rict-1 klp-19 athp-2 K12D12.5 mel-28 mus-101 zen-4 hira-1 prp-19 meg-2 prp-8 npp-3 ifet-1 npp-15 npp-10 zif-1 uba-2 mut-7
F25G6.9 apc-17 sqv-5 mei-1 wee-1.3 spd-2 tdpt-1 ctf-4 ubq-1 gld-3 meg-4 aspm-1 zyg-9 imb-2 czw-1 msh-2 sur-2 usp28 sinh-1 ama-1 cdc-25.1 rcor-1 zyg-12 rnr-1 mre-11
drp-1 mcm-4 T16G12.6 xpo-1 npp-5 tlk-1 apr-1 scc-2 mes-4 lex-1 imb-3 pole-1 mlh-1 orc-1 mcm-7 ergo-1 emb-5 hsr-9 npp-9 hrde-1 dsh-2 npp-19 cku-70 usip-1 npp-14
cfp-1 ulp-1 npp-6 cpb-3 par-4 pcn-1 tba-2 rpn-2 isw-1 mcm-10 cyk-4 npp-21 dna-2 sep-1 pold-1 plk-1 daf-18 tbcd-1 npp-11 top-2 him-1 crml-1 npp-7 mrp-7 smc-4
mtr-4 ZK524.4

Gene list: protein localization to nucleus (GO:0034504)
